WWP2 (Homo sapiens): relations recorded in MSigDB transcription factor motif sets

WWP2 has its expression controlled by CEBPA; DDIT3; EGR2; ETS2; GABPB1; GATA1; GATA6; LEF1; MAZ; MYC; MYCN; NR3C1; PAX4; POU6F1; TCF3; ZEB1; ZNF384.